microRNA set: Sertoli cell differentiation
Species: Homo sapiens
Database: miEAA, miRPathDB GO Biological process mature

microRNAs (4):
- hsa-miR-206
- hsa-miR-200c-3p
- hsa-miR-21-5p
- hsa-miR-138-5p
